# delta-catenin binding (GO:0070097)

Organism: Rattus norvegicus
Source: miEAA, GO Annotations indirect mature

microRNAs (1):
- rno-miR-200a-3p
